# GAGGUUU

Organism: Rattus norvegicus
Source: miEAA, miRBase Seed family mature

microRNAs (1):
- rno-miR-329-5p
